Relations of Homo sapiens HTT in curated interaction databases, through Pathway Commons (part 1 of 2)

HTT interacts with AAMDC (IntAct) [PMID 32814053]; ABAT (BIND) [PMID 15383276]; ABHD17C (IntAct) [PMID 32814053]; ABT1 (IntAct) [PMID 32814053]; ACLY (IntAct/BioGRID) [PMID 25959826]; ACTA1 (IntAct/BioGRID) [PMID 25959826]; ACTB (IntAct) [PMID 32814053]; ACTBL2 (IntAct/BioGRID) [PMID 25959826]; ACTG1 (IntAct/BioGRID) [PMID 25959826, 32814053]; ACTN1 (BioGRID) [PMID 30768638]; ACTN2 (BioGRID) [PMID 30768638]; ACTR1B (IntAct) [PMID 32814053]; ACTR3 (IntAct/BioGRID) [PMID 25959826]; ADD3 (IntAct) [PMID 17500595]; ADIPOQ (IntAct) [PMID 32814053]; ADPRH (BIND) [PMID 15383276]; ADSS2 (BIND) [PMID 15383276]; AFG3L2 (IntAct) [PMID 32814053]; AGK (IntAct) [PMID 32814053]; AGO2 (BioGRID) [PMID 18669659]; AHDC1 (IntAct) [PMID 32814053]; AK3 (IntAct) [PMID 32814053]; AKAP8L (IntAct) [PMID 16391387]; AKR1A1 (IntAct) [PMID 32814053]; AKT1 (BIND/IntAct/HPRD) [PMID 12062094, 32814053].
HTT interacts with ALAS2 (BIND) [PMID 15383276]; ALDH1L2 (IntAct) [PMID 32814053]; ALDOA (IntAct/BioGRID) [PMID 25959826, 32814053]; ALDOC (IntAct) [PMID 17500595]; ALG2 (IntAct) [PMID 32814053]; ALPL (BIND) [PMID 15383276]; AMFR (BioGRID) [PMID 20126661]; ANAPC10 (HPRD) [PMID 11172033]; ANKHD1 (IntAct) [PMID 32814053]; ANKLE2 (BioGRID) [PMID 33961781]; ANKRD13D (IntAct) [PMID 32814053]; ANKRD45 (IntAct) [PMID 32814053]; AOC3 (IntAct) [PMID 32814053]; AP2A2 (IntAct/BioGRID/HPRD) [PMID 9700202, 17500595]; AP2B1 (IntAct/BioGRID) [PMID 25959826, 32814053]; AP3B1 (IntAct) [PMID 32814053]; AP3M1 (IntAct) [PMID 32814053]; APBB2 (IntAct) [PMID 17500595]; API5 (IntAct) [PMID 17500595]; APOBEC3A (BioGRID) [PMID 26025364]; APP (IntAct) [PMID 32814053]; ARCN1 (IntAct) [PMID 32814053]; ARFGAP3 (IntAct) [PMID 23275563, 32814053]; ARFIP2 (IntAct) [PMID 32814053]; ARHGAP24 (IntAct) [PMID 17500595].
HTT interacts with ARHGAP25 (IntAct) [PMID 17500595]; ARHGAP29 (IntAct) [PMID 32814053]; ARL16 (IntAct) [PMID 32814053]; ARMCX5 (IntAct) [PMID 32814053]; ARNT2 (IntAct) [PMID 32814053]; ASB3 (IntAct) [PMID 32814053]; ASCL4 (IntAct) [PMID 32814053]; ASIC4 (IntAct) [PMID 32814053]; ASPH (IntAct) [PMID 17500595, 32814053]; ATG12 (IntAct) [PMID 20417604]; ATG16L1 (IntAct) [PMID 20417604]; ATG4B (IntAct) [PMID 20417604]; ATG4C (IntAct) [PMID 32814053]; ATG5 (IntAct/BioGRID) [PMID 20417604]; ATG9A (BioGRID) [PMID 34369648]; ATL1 (IntAct) [PMID 32814053]; ATP5F1A (IntAct) [PMID 32814053]; ATP5PB (IntAct) [PMID 32814053]; ATP5PO (IntAct) [PMID 32814053]; ATP6AP1 (IntAct) [PMID 32814053]; ATP6V0D1 (IntAct) [PMID 32814053]; ATP6V1B2 (IntAct) [PMID 32814053]; ATP6V1H (IntAct) [PMID 32814053]; ATXN2 (IntAct) [PMID 16115810]; ATXN2L (IntAct/BioGRID) [PMID 25959826].
HTT interacts with ATXN3 (BioGRID) [PMID 30994454]; AXIN1 (BioGRID) [PMID 20531388]; BAG2 (IntAct/BioGRID) [PMID 25959826]; BAG3 (IntAct/BioGRID) [PMID 26496610]; BAG6 (IntAct/BioGRID) [PMID 25959826]; BAIAP2 (IntAct) [PMID 17500595, 32814053]; BASP1 (IntAct) [PMID 17500595]; BATF (IntAct) [PMID 32814053]; BAZ1A (IntAct) [PMID 17500595]; BBLN (IntAct) [PMID 32814053]; BBX (IntAct) [PMID 32814053]; BCAP31 (IntAct) [PMID 17500595, 32814053]; BCAR1 (BioGRID) [PMID 33001583]; BCKDHB (BioGRID) [PMID 35831314]; BDKRB1 (IntAct/BioGRID) [PMID 28298427]; BECN1 (IntAct/BioGRID) [PMID 28445460, 32814053]; BEX3 (IntAct) [PMID 32814053]; BIRC5 (IntAct) [PMID 32814053]; BPESC1 (IntAct) [PMID 32814053]; BRCA1 (IntAct) [PMID 32814053]; BRK1 (IntAct) [PMID 32814053]; BZW2 (IntAct) [PMID 17500595]; C15orf48 (IntAct) [PMID 32814053]; C1D (IntAct) [PMID 32814053]; C1QTNF3 (IntAct) [PMID 32814053].
HTT interacts with C1orf94 (IntAct) [PMID 32814053]; C20orf141 (IntAct) [PMID 32814053]; C22orf39 (IntAct) [PMID 32814053]; C5AR2 (IntAct/BioGRID) [PMID 28514442]; C7orf50 (IntAct) [PMID 32814053]; CA4 (IntAct) [PMID 17500595]; CABCOCO1 (IntAct) [PMID 32814053]; CAD (IntAct/BioGRID) [PMID 25959826]; CALM1 (BioGRID) [PMID 25959826]; CALM2 (IntAct/BioGRID) [PMID 25959826, 32814053]; CALM3 (BioGRID) [PMID 25959826]; CAMK1 (IntAct) [PMID 32814053]; CAMKK1 (IntAct) [PMID 32814053]; CAPN10 (IntAct) [PMID 32814053]; CARM1 (IntAct/BioGRID) [PMID 25959826]; CASP1 (BIND/IntAct/HPRD) [PMID 9535906, 32814053]; CASP2 (BIND) [PMID 14713958]; CASP3 (BIND/IntAct/HPRD) [PMID 9535906, 10770929, 32814053]; CASP6 (BIND/IntAct/HPRD) [PMID 10770929, 14713958, 32814053]; CASP7 (BIND/IntAct) [PMID 14713958, 32814053]; CASP8 (BIND) [PMID 14713958]; CBL (IntAct) [PMID 32814053]; CBS (IntAct/HPRD) [PMID 9466992, 32814053]; CBX1 (IntAct) [PMID 32814053]; CCDC120 (IntAct) [PMID 32814053].
HTT interacts with CCDC126 (IntAct/BioGRID) [PMID 23275563]; CCDC7 (IntAct) [PMID 32814053]; CCDC88A (IntAct) [PMID 17500595]; CCDC9 (IntAct) [PMID 32814053]; CCIN (IntAct) [PMID 32814053]; CCNB1IP1 (IntAct) [PMID 32814053]; CCNC (IntAct) [PMID 32814053]; CCNE2 (IntAct) [PMID 32814053]; CCNG1 (IntAct) [PMID 32814053]; CCT2 (IntAct) [PMID 32814053]; CCT5 (IntAct) [PMID 32814053]; CCT6A (IntAct) [PMID 17500595, 32814053]; CCT8 (IntAct) [PMID 17500595, 32814053]; CD59 (IntAct) [PMID 17500595, 32814053]; CDC42EP4 (IntAct) [PMID 32814053]; CDC5L (IntAct) [PMID 32814053]; CDC7 (IntAct) [PMID 32814053]; CDCA7 (IntAct) [PMID 32814053]; CDH13 (IntAct) [PMID 32814053]; CDS2 (IntAct) [PMID 32814053]; CENPS (IntAct) [PMID 32814053]; CENPV (IntAct) [PMID 32814053]; CEP126 (IntAct/HPRD) [PMID 15383276]; CEP55 (IntAct) [PMID 32814053]; CEP63 (IntAct) [PMID 17500595, 32814053].
HTT interacts with CEP70 (IntAct) [PMID 32814053]; CETN2 (IntAct/BioGRID) [PMID 25959826, 32814053]; CHCHD2 (IntAct) [PMID 17500595, 32814053]; CHCHD3 (IntAct) [PMID 32814053]; CHD3 (BIND/IntAct/BioGRID/HPRD) [PMID 15383276]; CHMP1A (IntAct) [PMID 32814053]; CHMP2A (IntAct) [PMID 32814053]; CHMP4B (IntAct) [PMID 17500595, 32814053]; CHUK (BioGRID) [PMID 20026656]; CIDEB (IntAct) [PMID 32814053]; CKM (IntAct) [PMID 32814053]; CLASP1 (IntAct) [PMID 17500595]; CLEC11A (IntAct) [PMID 32814053]; CLEC2B (IntAct) [PMID 32814053]; CLPP (IntAct) [PMID 32814053]; CLRN3 (IntAct) [PMID 32814053]; CLTA (BioGRID) [PMID 35831314]; CLTC (IntAct) [PMID 17500595]; CNOT10 (IntAct/BioGRID) [PMID 25959826, 32814053]; CNOT2 (IntAct/BioGRID) [PMID 25959826]; CNOT3 (IntAct/BioGRID) [PMID 25959826]; CNOT7 (IntAct/BioGRID) [PMID 25959826, 32814053]; CNOT8 (IntAct/BioGRID) [PMID 25959826]; CNP (IntAct) [PMID 17500595, 32814053]; CNTN1 (IntAct) [PMID 17500595].
HTT interacts with COG8 (IntAct) [PMID 32814053]; COMMD1 (IntAct/BioGRID) [PMID 25959826]; COMMD3 (IntAct/BioGRID) [PMID 25959826]; COMMD4 (IntAct/BioGRID) [PMID 25959826]; COPB1 (IntAct) [PMID 17500595, 32814053]; COPS3 (IntAct/BioGRID) [PMID 25959826, 32814053]; COPS7B (BioGRID) [PMID 25959826]; COX4I1 (IntAct) [PMID 32814053]; COX5A (IntAct) [PMID 17500595]; COX5B (IntAct) [PMID 17500595, 32814053]; COX6A1 (IntAct) [PMID 17500595, 32814053]; COX6B1 (IntAct) [PMID 17500595]; COX6C (IntAct) [PMID 17500595, 32814053]; CPSF3 (IntAct) [PMID 32814053]; CRACR2A (IntAct) [PMID 32814053]; CREB1 (IntAct/BioGRID) [PMID 16207717, 32814053]; CREBBP (BIND/IntAct/BioGRID/HPRD) [PMID 10823891, 11264541, 11607033, 15225551, 15994095, 16456924 and 2 more]; CRELD2 (IntAct) [PMID 32814053]; CRK (IntAct) [PMID 32814053]; CRMP1 (BIND/IntAct/BioGRID/HPRD) [PMID 15383276, 32814053]; CRYAA (IntAct) [PMID 32814053]; CRYBA2 (IntAct) [PMID 32814053]; CRYL1 (IntAct/BioGRID) [PMID 28514442, 33961781]; CSF2 (IntAct) [PMID 32814053]; CSNK1D (IntAct) [PMID 32814053].
HTT interacts with CSNK2A1 (IntAct/BioGRID) [PMID 25959826]; CSRP3 (IntAct) [PMID 32814053]; CSTPP1 (IntAct) [PMID 32814053]; CTBP1 (BIND/BioGRID/HPRD) [PMID 11739372]; CTBP2 (IntAct) [PMID 32814053]; CTDP1 (IntAct/BioGRID) [PMID 31240132]; CTNNB1 (IntAct/BioGRID) [PMID 17500595, 20531388, 32814053]; CTSA (BioGRID) [PMID 25959826]; CUL2 (IntAct) [PMID 17500595]; CUL3 (IntAct) [PMID 32814053]; CUL5 (IntAct) [PMID 17500595, 32814053]; CXorf38 (IntAct) [PMID 32814053]; CYC1 (IntAct) [PMID 17500595, 32814053]; CYP3A5 (IntAct) [PMID 32814053]; DALRD3 (IntAct) [PMID 32814053]; DAPP1 (IntAct) [PMID 32814053]; DAXX (IntAct) [PMID 32814053]; DAZAP2 (IntAct) [PMID 32814053]; DBNL (IntAct) [PMID 32814053]; DCAF7 (IntAct/BioGRID) [PMID 25959826, 32814053]; DCLRE1B (IntAct) [PMID 32814053]; DCTN1 (HPRD) [PMID 9454836]; DCTN2 (IntAct) [PMID 17500595, 32814053]; DCTN4 (IntAct) [PMID 32814053]; DDB1 (IntAct/BioGRID) [PMID 17500595, 25959826].
HTT interacts with DDX20 (IntAct) [PMID 32814053]; DDX21 (IntAct) [PMID 32814053]; DDX39A (IntAct) [PMID 32814053]; DDX41 (IntAct) [PMID 32814053]; DELE1 (IntAct) [PMID 32814053]; DENND2B (IntAct) [PMID 32814053]; DES (IntAct) [PMID 32814053]; DEUP1 (IntAct) [PMID 32814053]; DHX30 (IntAct/BioGRID) [PMID 25959826]; DIPK1A (IntAct) [PMID 32814053]; DIRAS2 (IntAct) [PMID 17500595]; DIS3L2 (BioGRID) [PMID 35831314]; DLD (IntAct) [PMID 32814053]; DLG4 (BIND/HPRD) [PMID 11319238]; DLST (IntAct) [PMID 32814053]; DLX3 (IntAct) [PMID 32814053]; DNAJA1 (IntAct/BioGRID) [PMID 12417652, 25959826, 32814053]; DNAJA2 (IntAct/BioGRID) [PMID 25959826]; DNAJA3 (IntAct) [PMID 17500595, 32814053]; DNAJB1 (BioGRID) [PMID 12417652]; DNAJB2 (BIND) [PMID 15936278]; DNAJB4 (IntAct) [PMID 32814053]; DNAJB6 (IntAct/BioGRID) [PMID 25959826, 32814053]; DNAJC11 (IntAct) [PMID 17500595]; DNAJC21 (IntAct) [PMID 17500595].
HTT interacts with DNAJC4 (IntAct) [PMID 17500595, 32814053]; DNALI1 (BIND/IntAct/BioGRID) [PMID 15383276, 17500595, 32814053]; DNM1 (IntAct) [PMID 17500595]; DNM2 (IntAct) [PMID 17500595, 32814053]; DNTTIP1 (IntAct) [PMID 32814053]; DOCK11 (IntAct) [PMID 17500595]; DOCK9 (IntAct) [PMID 17500595]; DPAGT1 (IntAct) [PMID 32814053]; DPPA4 (IntAct/BioGRID) [PMID 23275563]; DPYSL2 (IntAct) [PMID 17500595, 32814053]; DPYSL5 (IntAct) [PMID 32814053]; DSG3 (BIND) [PMID 15383276]; DUSP10 (IntAct/BioGRID) [PMID 23275563]; DUSP16 (BioGRID) [PMID 33961781]; DVL2 (BioGRID) [PMID 34299191]; DYNC1H1 (IntAct/DIP) [PMID 17500595, 17548833, 32814053]; DYNLL1 (IntAct/BioGRID) [PMID 25959826, 32814053]; E2F8 (IntAct) [PMID 32814053]; ECH1 (BIND/IntAct/BioGRID) [PMID 15383276]; EDEM1 (BioGRID) [PMID 32423001]; EDF1 (IntAct) [PMID 32814053]; EDRF1 (IntAct) [PMID 32814053]; EEF1A2 (IntAct) [PMID 32814053]; EEF1B2 (IntAct/BioGRID) [PMID 25959826, 32814053]; EEF1D (IntAct/BioGRID) [PMID 17500595, 25959826, 32814053].
HTT interacts with EEF1G (IntAct/BioGRID) [PMID 25959826]; EEF2 (IntAct) [PMID 32814053]; EFEMP1 (IntAct) [PMID 32814053]; EGFR (BioGRID/HPRD) [PMID 9079622]; EHMT1 (IntAct) [PMID 17500595]; EIF1AY (IntAct) [PMID 32814053]; EIF2AK2 (BIND) [PMID 11468270]; EIF2S2 (IntAct) [PMID 32814053]; EIF2S3 (IntAct) [PMID 32814053]; EIF3B (IntAct/BioGRID) [PMID 25959826]; EIF3G (IntAct/BioGRID) [PMID 25959826, 32814053]; EIF3I (IntAct/BioGRID) [PMID 25959826, 32814053]; EIF4A2 (IntAct) [PMID 32814053]; EIF4E2 (IntAct/BioGRID) [PMID 25959826, 32814053]; EIF5 (IntAct) [PMID 32814053]; ELP1 (BIND/IntAct/BioGRID/HPRD) [PMID 15383276]; EMILIN1 (IntAct) [PMID 32814053]; ENKUR (IntAct) [PMID 32814053]; ENO1 (IntAct) [PMID 17500595, 32814053]; ENTPD2 (IntAct) [PMID 32814053]; ENTPD5 (IntAct) [PMID 32814053]; EPB41 (IntAct) [PMID 17500595]; EPB41L1 (IntAct) [PMID 32814053]; EPB41L3 (IntAct) [PMID 17500595]; EPPK1 (IntAct/BioGRID) [PMID 25959826].
HTT interacts with EPS8L1 (IntAct) [PMID 32814053]; ERCC6L (IntAct/BioGRID) [PMID 23275563, 32814053]; ERICH2 (IntAct) [PMID 32814053]; ERP27 (IntAct) [PMID 32814053]; ESRP1 (IntAct) [PMID 32814053]; ETV4 (IntAct/BioGRID) [PMID 23275563]; EVL (IntAct/BioGRID) [PMID 23275563, 32814053]; EWSR1 (IntAct) [PMID 32814053]; EXOC5 (IntAct) [PMID 32814053]; EYA3 (IntAct) [PMID 32814053]; EZR (IntAct) [PMID 17500595, 32814053]; F8A1 (IntAct/BioGRID/HPRD) [PMID 11035034, 32814053, 33961781]; F8A2 (IntAct/BioGRID/HPRD) [PMID 11035034, 32814053, 33961781]; F8A3 (IntAct/BioGRID/HPRD) [PMID 11035034, 32814053, 33961781]; FAM111B (IntAct) [PMID 32814053]; FAM163A (IntAct) [PMID 32814053]; FAM167A (IntAct) [PMID 32814053]; FAM76B (IntAct) [PMID 32814053]; FAM78A (IntAct) [PMID 32814053]; FAM9A (IntAct) [PMID 32814053]; FANCF (IntAct) [PMID 32814053]; FANK1 (IntAct) [PMID 32814053]; FARSB (IntAct) [PMID 32814053]; FASN (IntAct/BioGRID) [PMID 25959826, 32814053]; FASTKD1 (IntAct) [PMID 32814053].
HTT interacts with FBH1 (IntAct) [PMID 32814053]; FBN2 (IntAct) [PMID 17500595]; FBP1 (IntAct) [PMID 32814053]; FEM1B (IntAct) [PMID 23275563]; FEZ1 (BIND/IntAct/BioGRID/HPRD) [PMID 15383276, 17500595, 28514442]; FEZ2 (IntAct) [PMID 32814053]; FHL3 (IntAct) [PMID 32814053]; FICD (IntAct/BioGRID/HPRD) [PMID 9700202, 15383276, 32814053]; FKBP2 (IntAct) [PMID 32814053]; FLOT1 (IntAct/BioGRID) [PMID 25959826, 32814053]; FNBP4 (IntAct) [PMID 17500595]; FOXD4L6 (IntAct) [PMID 32814053]; FOXR1 (IntAct) [PMID 32814053]; FSBP (IntAct) [PMID 32814053]; FTL (IntAct/BioGRID) [PMID 23275563, 32814053]; FYN (IntAct) [PMID 32814053]; FZD4 (IntAct) [PMID 32814053]; G2E3 (IntAct) [PMID 32814053]; G3BP1 (IntAct/BioGRID) [PMID 25959826, 32814053]; GAB2 (IntAct) [PMID 32814053]; GALNT4 (IntAct) [PMID 32814053]; GAPDH (IntAct/BioGRID/HPRD) [PMID 8612237, 16492755, 17500595, 32814053]; GARIN1B (IntAct/BioGRID) [PMID 23275563]; GCA (IntAct) [PMID 32814053]; GEMIN7 (IntAct/BioGRID) [PMID 25959826].
HTT interacts with GFAP (IntAct) [PMID 17500595, 32814053]; GFOD1 (IntAct) [PMID 32814053]; GGA2 (IntAct/BioGRID) [PMID 23275563]; GIMAP2 (IntAct) [PMID 32814053]; GIT1 (BIND/IntAct/BioGRID/HPRD) [PMID 15383276]; GLB1 (IntAct/BioGRID) [PMID 25959826]; GLIPR1 (IntAct) [PMID 32814053]; GNAO1 (IntAct) [PMID 17500595, 32814053]; GNAZ (IntAct) [PMID 17500595]; GNB1 (IntAct) [PMID 17500595, 32814053]; GNB2 (IntAct) [PMID 17500595, 32814053]; GOLGA2 (IntAct) [PMID 32814053]; GOLPH3L (IntAct/BioGRID) [PMID 23275563, 32814053]; GPIHBP1 (IntAct) [PMID 32814053]; GPM6A (IntAct) [PMID 17500595, 32814053]; GPR141 (IntAct) [PMID 32814053]; GPR17 (BioGRID) [PMID 33961781]; GPR182 (BioGRID) [PMID 33961781]; GPRASP2 (BIND/IntAct/BioGRID/HPRD) [PMID 15383276, 32814053]; GPX7 (IntAct) [PMID 32814053]; GRAP (IntAct) [PMID 32814053]; GRB2 (BIND/BioGRID/HPRD) [PMID 9079622]; GRIK2 (IntAct) [PMID 32814053]; GRM1 (BioGRID) [PMID 16091361]; GSK3A (IntAct) [PMID 32814053].
HTT interacts with GTF3C3 (IntAct) [PMID 17500595, 32814053]; GTPBP4 (IntAct) [PMID 32814053]; H2AP (IntAct/BioGRID/HPRD) [PMID 9700202, 23275563, 32814053]; H2BC9 (IntAct) [PMID 32814053]; H3-5 (IntAct) [PMID 32814053]; H3C1 (IntAct/BioGRID) [PMID 23275563, 32814053]; H3C10 (IntAct/BioGRID) [PMID 23275563, 32814053]; H3C11 (IntAct/BioGRID) [PMID 23275563, 32814053]; H3C12 (IntAct/BioGRID) [PMID 23275563, 32814053]; H3C13 (IntAct) [PMID 32814053]; H3C14 (IntAct) [PMID 32814053]; H3C15 (IntAct) [PMID 32814053]; H3C2 (IntAct/BioGRID) [PMID 23275563, 32814053]; H3C3 (IntAct/BioGRID) [PMID 23275563, 32814053]; H3C4 (IntAct/BioGRID) [PMID 23275563, 32814053]; H3C6 (IntAct/BioGRID) [PMID 23275563, 32814053]; H3C7 (IntAct/BioGRID) [PMID 23275563, 32814053]; H3C8 (IntAct/BioGRID) [PMID 23275563, 32814053]; H4C1 (IntAct) [PMID 32814053]; H4C11 (IntAct) [PMID 32814053]; H4C12 (IntAct) [PMID 32814053]; H4C13 (IntAct) [PMID 32814053]; H4C14 (IntAct) [PMID 32814053]; H4C15 (IntAct) [PMID 32814053]; H4C16 (IntAct) [PMID 32814053].
HTT interacts with H4C2 (IntAct) [PMID 32814053]; H4C3 (IntAct) [PMID 32814053]; H4C4 (IntAct) [PMID 32814053]; H4C5 (IntAct) [PMID 32814053]; H4C6 (IntAct) [PMID 32814053]; H4C8 (IntAct) [PMID 32814053]; H4C9 (IntAct) [PMID 32814053]; HADHA (IntAct) [PMID 32814053]; HAP1 (BIND/IntAct/BioGRID/HPRD) [PMID 7477378, 9454836, 9668110, 15383276, 15654337, 18192679 and 1 more]; HAUS2 (IntAct/BioGRID) [PMID 25959826]; HAUS3 (IntAct/BioGRID) [PMID 25959826]; HAUS4 (IntAct/BioGRID) [PMID 25959826]; HAUS5 (IntAct/BioGRID) [PMID 25959826]; HAUS7 (IntAct) [PMID 32814053]; HAX1 (IntAct) [PMID 17500595, 32814053]; HBS1L (BioGRID) [PMID 12417652]; HBZ (IntAct) [PMID 17500595]; HDAC10 (IntAct) [PMID 32814053]; HDAC6 (IntAct) [PMID 32814053]; HERPUD1 (BioGRID) [PMID 29430620]; HES4 (IntAct) [PMID 32814053]; HEY2 (IntAct/BioGRID) [PMID 23275563]; HEYL (IntAct/BioGRID) [PMID 23275563]; HGS (IntAct/BioGRID) [PMID 25959826]; HIP1 (BIND/IntAct/BioGRID/HPRD) [PMID 9140394, 9147654, 11063258, 12781365, 15383276, 17500595 and 2 more].
HTT interacts with HIRIP3 (IntAct) [PMID 32814053]; HK3 (IntAct) [PMID 32814053]; HLA-B (IntAct/BioGRID) [PMID 26186194, 28514442]; HMBS (IntAct) [PMID 32814053]; HMG20A (IntAct/BioGRID) [PMID 23275563]; HMG20B (IntAct) [PMID 32814053]; HMGA1 (IntAct/BioGRID) [PMID 23275563]; HMGB1 (IntAct) [PMID 23303669]; HNF4A (BIND) [PMID 14988562]; HNRNPC (IntAct) [PMID 17500595, 32814053]; HNRNPK (IntAct) [PMID 32814053]; HNRNPL (BioGRID) [PMID 28611215]; HNRNPM (IntAct/BioGRID) [PMID 25959826]; HOXA5 (IntAct) [PMID 32814053]; HOXC11 (IntAct/BioGRID) [PMID 23275563, 32814053]; HOXC4 (IntAct/BioGRID) [PMID 23275563, 32814053]; HPRT1 (IntAct) [PMID 32814053]; HS1BP3 (BioGRID) [PMID 33961781]; HSD17B10 (IntAct) [PMID 17500595]; HSP90AA1 (BioGRID) [PMID 26025364, 29093475]; HSP90AB1 (BioGRID) [PMID 12417652]; HSPA1A (IntAct/BioGRID) [PMID 25959826, 32814053]; HSPA1B (IntAct/BioGRID) [PMID 25959826]; HSPA2 (IntAct) [PMID 32814053]; HSPA4 (BIND) [PMID 15654337].
HTT interacts with HSPA7 (BioGRID) [PMID 25959826]; HSPA8 (IntAct/BioGRID) [PMID 12417652, 20026656, 25959826, 32814053]; HSPB1 (IntAct/BioGRID) [PMID 25959826]; HSPD1 (IntAct) [PMID 17500595]; HTRA1 (IntAct) [PMID 17500595]; HUWE1 (IntAct/BioGRID) [PMID 26496610]; HYAL2 (IntAct) [PMID 32814053]; HYPK (IntAct/BioGRID/HPRD) [PMID 9700202, 17500595, 23272104, 32814053]; ID2 (IntAct) [PMID 32814053]; IFT20 (IntAct/BioGRID) [PMID 23275563, 32814053]; IFT25 (IntAct/BioGRID) [PMID 25959826]; IFT57 (IntAct) [PMID 32814053]; IGFBP4 (IntAct) [PMID 32814053]; IKBKB (BioGRID) [PMID 20026656]; IKBKG (BioGRID) [PMID 15371500, 30886048]; IL16 (IntAct) [PMID 32814053]; IL17RA (IntAct/BioGRID) [PMID 28514442]; IMMT (IntAct/BioGRID) [PMID 25959826, 32814053]; IMPA1 (IntAct/BioGRID) [PMID 10441327, 32814053]; ING4 (IntAct) [PMID 32814053]; ING5 (IntAct/BioGRID) [PMID 23275563, 32814053]; INO80E (IntAct) [PMID 32814053]; IPO4 (IntAct/BioGRID) [PMID 25959826, 32814053]; IPO5 (IntAct) [PMID 32814053]; IPO7 (IntAct/BioGRID) [PMID 25959826].
HTT interacts with IPO9 (IntAct/BioGRID) [PMID 25959826]; IQSEC1 (IntAct) [PMID 32814053]; ITCH (BioGRID) [PMID 24865853]; JAKMIP1 (IntAct) [PMID 17500595, 32814053]; KAT2B (BioGRID) [PMID 11607033]; KAT5 (IntAct) [PMID 32814053]; KCNAB2 (IntAct) [PMID 32814053]; KCNMB2 (IntAct) [PMID 32814053]; KCTD15 (IntAct) [PMID 32814053]; KCTD17 (IntAct) [PMID 32814053]; KDM1A (IntAct/BioGRID) [PMID 25959826]; KDM5B (IntAct/BioGRID) [PMID 25959826]; KIAA0040 (IntAct) [PMID 32814053]; KIAA0408 (IntAct) [PMID 32814053]; KIAA1217 (IntAct) [PMID 32814053]; KIF23 (IntAct/BioGRID) [PMID 26496610]; KLF11 (IntAct) [PMID 17500595, 32814053]; KLF12 (IntAct) [PMID 32814053]; KLF3 (IntAct) [PMID 32814053]; KLHL12 (IntAct) [PMID 32814053]; KLHL20 (IntAct) [PMID 32814053]; KLK8 (IntAct) [PMID 32814053]; KMO (IntAct) [PMID 32814053]; KNSTRN (IntAct) [PMID 32814053]; KPNA3 (IntAct) [PMID 17500595, 32814053].
HTT interacts with KPNB1 (IntAct/BioGRID) [PMID 25959826]; KRT18 (IntAct) [PMID 32814053]; KRT19 (IntAct) [PMID 32814053]; KRT20 (IntAct) [PMID 32814053]; KRT33B (IntAct) [PMID 32814053]; KRTAP10-7 (IntAct) [PMID 32814053]; KRTAP11-1 (IntAct) [PMID 32814053]; KRTAP8-1 (IntAct) [PMID 32814053]; KRTAP9-2 (IntAct) [PMID 32814053]; L3MBTL3 (IntAct) [PMID 32814053]; LAMP2 (BioGRID) [PMID 34079125]; LAMTOR1 (BioGRID) [PMID 34079125]; LAMTOR5 (IntAct/BioGRID) [PMID 25959826]; LANCL1 (IntAct) [PMID 17500595, 32814053]; LARP4B (IntAct) [PMID 32814053]; LCA5L (IntAct) [PMID 32814053]; LCE1B (IntAct) [PMID 32814053]; LDB1 (IntAct) [PMID 32814053]; LDHAL6A (IntAct) [PMID 17500595]; LDHAL6B (IntAct) [PMID 32814053]; LDHB (IntAct) [PMID 32814053]; LDOC1 (IntAct) [PMID 17500595]; LGALS14 (IntAct) [PMID 32814053]; LHX5 (IntAct) [PMID 32814053]; LHX6 (IntAct) [PMID 32814053].
HTT interacts with LHX8 (IntAct) [PMID 32814053]; LIG3 (BioGRID) [PMID 30994454]; LIN28A (IntAct) [PMID 32814053]; LINC00518 (IntAct) [PMID 32814053]; LLGL1 (IntAct/BioGRID) [PMID 26496610]; LMAN2L (IntAct) [PMID 32814053]; LNX1 (IntAct) [PMID 32814053]; LNX2 (IntAct) [PMID 32814053]; LONRF2 (IntAct) [PMID 32814053]; LPIN1 (IntAct) [PMID 32814053]; LRRC45 (IntAct) [PMID 32814053]; LRRFIP1 (IntAct) [PMID 32814053]; LRRK2 (IntAct) [PMID 31046837]; LSAMP (IntAct) [PMID 17500595]; LSM12 (IntAct/BioGRID) [PMID 25959826]; LSM5 (IntAct/BioGRID) [PMID 25959826]; LSM8 (IntAct) [PMID 32814053]; LUC7L2 (IntAct) [PMID 32814053]; LYG1 (IntAct) [PMID 32814053]; MACO1 (IntAct) [PMID 17500595]; MAF1 (IntAct) [PMID 32814053]; MAGEA3 (IntAct/BioGRID) [PMID 9700202, 32814053]; MAGEB18 (IntAct/BioGRID) [PMID 23275563, 32814053]; MAGEB6 (IntAct/BioGRID) [PMID 23275563]; MALSU1 (IntAct) [PMID 32814053].
HTT interacts with MANF (IntAct) [PMID 32814053]; MAP1LC3A (BioGRID) [PMID 20417604]; MAP1LC3B (IntAct) [PMID 20417604, 23303669]; MAP3K10 (BIND/BioGRID/HPRD) [PMID 10801775]; MAP3K5 (IntAct) [PMID 32814053]; MAPK3 (IntAct/BioGRID) [PMID 26496610]; MAT1A (IntAct) [PMID 32814053]; MATR3 (IntAct/BioGRID) [PMID 25959826, 32814053]; MAZ (IntAct) [PMID 32814053]; MBD1 (IntAct/BioGRID) [PMID 23275563]; MBD4 (IntAct/BioGRID) [PMID 23275563, 32814053]; MCRS1 (IntAct) [PMID 32814053]; MEAF6 (IntAct) [PMID 32814053]; MECP2 (IntAct) [PMID 32814053]; MED15 (IntAct) [PMID 17500595, 32814053]; MED21 (IntAct/BioGRID) [PMID 23275563]; MED22 (IntAct) [PMID 32814053]; MED28 (IntAct) [PMID 32814053]; MED30 (IntAct) [PMID 32814053]; MED31 (BIND/IntAct/BioGRID/HPRD) [PMID 15383276, 32814053]; MEF2D (IntAct) [PMID 17500595]; MEOX1 (IntAct) [PMID 23275563, 32814053]; METTL27 (IntAct) [PMID 32814053]; MGARP (IntAct) [PMID 32814053]; MGRN1 (BioGRID) [PMID 24769000].
HTT interacts with MICAL2 (IntAct) [PMID 32814053]; MID1 (BioGRID) [PMID 23443539]; MID2 (HPRD) [PMID 9700202]; MIPEP (IntAct/BioGRID) [PMID 23275563]; MKNK1 (IntAct) [PMID 32814053]; MKRN2 (IntAct) [PMID 17500595, 32814053]; MMUT (IntAct) [PMID 32814053]; MNAT1 (IntAct) [PMID 32814053]; MNDA (IntAct) [PMID 32814053]; MOG (IntAct) [PMID 32814053]; MORC3 (IntAct/BioGRID) [PMID 26496610]; MORF4L2 (IntAct) [PMID 32814053]; MPND (IntAct) [PMID 32814053]; MPP1 (IntAct/BioGRID) [PMID 28514442, 33961781]; MRE11 (IntAct) [PMID 17500595]; MRFAP1 (IntAct/BioGRID) [PMID 23275563, 32814053]; MRFAP1L1 (IntAct/BioGRID) [PMID 23275563, 32814053]; MRPL13 (IntAct) [PMID 32814053]; MRTFA (IntAct) [PMID 32814053]; MSH5 (IntAct) [PMID 32814053]; MSRB2 (IntAct) [PMID 32814053]; MSX2 (IntAct) [PMID 32814053]; MT-CO2 (IntAct) [PMID 17500595]; MT-CO3 (IntAct) [PMID 17500595]; MT2A (IntAct) [PMID 32814053].